Organism: Homo sapiens
Source: miEAA, SM2miR mature

microRNAs (1):
hsa-miR-663a

microRNA set: Resveratrol
